Organism: Homo sapiens
Source: Harmonizome dataset GeneRIF Biological Term Annotations
Set type: biological term
Association: gene-biological term associations from literature-supported statements describing functions of genes
Measurement: association by literature curation

Genes (11):
- LASP1 (LIM and SH3 protein 1)
- NR1I2 (nuclear receptor subfamily 1 group I member 2)
- REG4 (regenerating family member 4)
- EZH2 (enhancer of zeste 2 polycomb repressive complex 2 subunit)
- MIR30D (microRNA 30d)
- MTOR (mechanistic target of rapamycin kinase)
- KPNB1 (karyopherin subunit beta 1)
- TACSTD2 (tumor associated calcium signal transducer 2)
- PROM1 (prominin 1)
- IGF1R (insulin like growth factor 1 receptor)
- GJB5 (gap junction protein beta 5)

Gene list: tumourigenicity
